Organism: Homo sapiens
Source: DSigDB
Evidence: ChEMBL activity

Targets (2):
- DRD1 (dopamine receptor D1): Potency 89.1 nM
- EHMT2 (euchromatic histone lysine methyltransferase 2): Potency 23778.1 nM

Compound: Skf-83959
